# Spleen - NK-cells (Spleen) (cell type enriched in tissue)

Organism: Homo sapiens
Source: Human Protein Atlas

Genes (19):
ABCB1, ADGRG1, CEP78, CLIC3, CMC1, COLQ, FGFBP2, KLRB1, KLRC1, KLRC3, KLRC4, KLRD1, KLRF1, LINGO2, NCR1, RNF125, SH2D1B, TMIGD2, TXK
